Organism: Homo sapiens
Source: MSigDB 2026.2.Hs, GO biological process

Members (12):
ABHD6, ACP6, GK, GK2, GK5, GPAT2, GPAT3, GPD1, GPD1L, GPD2, PCK2, SLC25A35

Gene list: GOBP_ALDITOL_PHOSPHATE_METABOLIC_PROCESS
alditol phosphate metabolic process
Exact source: GO:0052646
